PUDP (Homo sapiens): relations recorded in curated interaction databases

PUDP interacts with AIRIM (IntAct/BioGRID) [PMID 32296183]; ANAPC7 (BioGRID) [PMID 33961781]; AP1G2 (BioGRID) [PMID 33961781]; ARAP3 (BioGRID) [PMID 33961781]; ARHGAP32 (BioGRID) [PMID 33961781]; ASCC3 (BioGRID) [PMID 33961781]; BBS2 (BioGRID) [PMID 33961781]; BLTP2 (BioGRID) [PMID 33961781]; CCZ1 (BioGRID) [PMID 33961781]; CCZ1B (BioGRID) [PMID 33961781]; CFL1 (BioGRID) [PMID 26344197]; CNDP2 (BioGRID) [PMID 26344197]; DOCK7 (BioGRID) [PMID 33961781]; EIF2A (BioGRID) [PMID 33961781]; EIF2AK4 (BioGRID) [PMID 33961781]; ENOPH1 (BioGRID) [PMID 26344197]; EPHX2 (BioGRID) [PMID 26344197]; FAM91A1 (BioGRID) [PMID 33961781]; FCSK (BioGRID) [PMID 33961781]; GLYCTK (IntAct/BioGRID) [PMID 32296183]; GTF3C2 (BioGRID) [PMID 33961781]; HAUS5 (BioGRID) [PMID 33961781]; HAUS6 (BioGRID) [PMID 33961781]; HDAC3 (BioGRID) [PMID 33961781]; HPS3 (BioGRID) [PMID 33961781].
PUDP interacts with IDH3A (BioGRID) [PMID 26344197]; IFT122 (BioGRID) [PMID 33961781]; IFT140 (BioGRID) [PMID 33961781]; MAGEA4 (IntAct/BioGRID) [PMID 32296183]; MAP1S (BioGRID) [PMID 33961781]; MARCHF7 (BioGRID) [PMID 33961781]; MAX (BIND) [PMID 12808131]; MOV10 (BioGRID) [PMID 22658674]; MTUS1 (BioGRID) [PMID 33961781]; MYC (BIND) [PMID 12808131]; NANP (BioGRID) [PMID 26344197]; NXF1 (BioGRID) [PMID 22658674]; OBI1 (BioGRID) [PMID 33961781]; ONECUT1 (BIND) [PMID 14988562]; PALD1 (BioGRID) [PMID 33961781]; PEX6 (BioGRID) [PMID 33961781]; PGM3 (BioGRID) [PMID 26344197]; PHC3 (BioGRID) [PMID 33961781]; PPIP5K1 (BioGRID) [PMID 33961781]; QDPR (BioGRID) [PMID 26344197]; RICTOR (BioGRID) [PMID 33961781]; SAV1 (BioGRID) [PMID 33961781]; SBF1 (BioGRID) [PMID 33961781]; SHKBP1 (BioGRID) [PMID 33961781]; SLFN5 (BioGRID) [PMID 33961781].
PUDP interacts with SMG8 (BioGRID) [PMID 33961781]; TAF1 (BIND) [PMID 12808131]; TANGO6 (BioGRID) [PMID 33961781]; TBL3 (BioGRID) [PMID 33961781]; TCF7L2 (BioGRID) [PMID 33961781]; TRAF7 (BioGRID) [PMID 33961781]; TTF2 (BioGRID) [PMID 33961781]; TUBA1A (BioGRID) [PMID 33961781]; TXNRD3 (BioGRID) [PMID 33961781]; USP34 (BioGRID) [PMID 33961781]; WDR11 (BioGRID) [PMID 33961781]; WDR59 (BioGRID) [PMID 33961781].